Organism: Homo sapiens
Source: Enrichr library Enrichr Libraries Most Popular Genes
Set type: genes that appear most often in gene set libraries or data types
Resource: http://amp.pharm.mssm.edu/Enrichr

Genes (105):
- ABCA1 (ATP binding cassette subfamily A member 1)
- ABCA2 (ATP binding cassette subfamily A member 2)
- ABCG1 (ATP binding cassette subfamily G member 1)
- ADAM17 (ADAM metallopeptidase domain 17)
- ADRB2 (adrenoceptor beta 2)
- ALCAM (activated leukocyte cell adhesion molecule)
- APP (amyloid beta precursor protein)
- ARRB1 (arrestin beta 1)
- ATP13A2 (ATPase cation transporting 13A2)
- ATP7B (ATPase copper transporting beta)
- BACE1 (beta-secretase 1)
- BSG (basigin (Ok blood group))
- CALCRL (calcitonin receptor like receptor)
- CALY (calcyon neuron specific vesicular protein)
- CAV2 (caveolin 2)
- CCR2 (C-C motif chemokine receptor 2)
- CD164 (CD164 molecule)
- CD34 (CD34 molecule)
- CD36 (CD36 molecule (CD36 blood group))
- CD3G (CD3 gamma subunit of T-cell receptor complex)
- CD4 (CD4 molecule)
- CD63 (CD63 molecule)
- CFTR (CF transmembrane conductance regulator)
- CLCN3 (Cl-/H+ antiporter 3)
- DHX8 (DEAH-box helicase 8)
- DRD2 (dopamine receptor D2)
- ELAPOR1 (endosome-lysosome associated apoptosis and autophagy regulator 1)
- ENPEP (glutamyl aminopeptidase)
- EPHA4 (EPH receptor A4)
- EPHB2 (EPH receptor B2)
- ERCC2 (ERCC excision repair 2, TFIIH core complex helicase subunit)
- FAS (Fas cell surface death receptor)
- FLRT1 (fibronectin leucine rich transmembrane protein 1)
- GJA1 (gap junction protein alpha 1)
- GPC3 (glypican 3)
- GPER1 (G protein-coupled estrogen receptor 1)
- GRIK3 (glutamate ionotropic receptor kainate type subunit 3)
- GRM4 (glutamate metabotropic receptor 4)
- GRM7 (glutamate metabotropic receptor 7)
- HFE (homeostatic iron regulator)
- HLA-DPA1 (major histocompatibility complex, class II, DP alpha 1)
- HLA-DQA1 (major histocompatibility complex, class II, DQ alpha 1)
- HLA-DQA2 (major histocompatibility complex, class II, DQ alpha 2)
- HLA-DRA (major histocompatibility complex, class II, DR alpha)
- HLA-DRB3 (major histocompatibility complex, class II, DR beta 3)
- HNRNPM (heterogeneous nuclear ribonucleoprotein M)
- HPS1 (HPS1 biogenesis of lysosomal organelles complex 3 subunit 1)
- HYAL2 (hyaluronidase 2)
- IGF2R (insulin like growth factor 2 receptor)
- ITGAV (integrin subunit alpha V)
- JTB (jumping translocation breakpoint)
- KCNA2 (potassium voltage-gated channel subfamily A member 2)
- KCNC2 (potassium voltage-gated channel subfamily C member 2)
- KIF20B (kinesin family member 20B)
- LAMP1 (lysosome associated membrane protein 1)
- LDLR (low density lipoprotein receptor)
- LNPEP (leucyl and cystinyl aminopeptidase)
- LRP1 (LDL receptor related protein 1)
- LRRK2 (leucine rich repeat kinase 2)
- M6PR (mannose-6-phosphate receptor, cation dependent)
- MAEA (macrophage erythroblast attacher, E3 ubiquitin ligase)
- MME (membrane metalloendopeptidase)
- MMP14 (matrix metallopeptidase 14)
- MUC1 (mucin 1, cell surface associated)
- MYO6 (myosin VI)
- NCSTN (nicastrin)
- NPC1 (NPC intracellular cholesterol transporter 1)
- OPRM1 (opioid receptor mu 1)
- P2RX4 (purinergic receptor P2X 4)
- PALM (paralemmin)
- PI4K2A (phosphatidylinositol 4-kinase type 2 alpha)
- PODXL (podocalyxin like)
- PROM2 (prominin 2)
- PSEN1 (presenilin 1)
- PSEN2 (presenilin 2)
- RAMP2 (receptor activity modifying protein 2)
- RAMP3 (receptor activity modifying protein 3)
- RAPGEF2 (Rap guanine nucleotide exchange factor 2)
- RHCG (Rh family C glycoprotein)
- SGMS1 (sphingomyelin synthase 1)
- SLC11A1 (solute carrier family 11 member 1)
- SLC11A2 (solute carrier family 11 member 2)
- SLC2A1 (solute carrier family 2 member 1)
- SLC39A2 (solute carrier family 39 member 2)
- SLC39A4 (solute carrier family 39 member 4)
- SLC5A7 (solute carrier family 5 member 7)
- SORL1 (sortilin related receptor 1)
- STOM (stomatin)
- STX8 (syntaxin 8)
- TCIRG1 (T cell immune regulator 1, ATPase H+ transporting V0 subunit a3)
- TEK (TEK receptor tyrosine kinase)
- TENM1 (teneurin transmembrane protein 1)
- TF (transferrin)
- TFR2 (transferrin receptor 2)
- TFRC (transferrin receptor)
- TGFA (transforming growth factor alpha)
- THY1 (Thy-1 cell surface antigen)
- TLR3 (toll like receptor 3)
- TMEM150A (transmembrane protein 150A)
- TMEM150B (transmembrane protein 150B)
- TNFRSF1A (TNF receptor superfamily member 1A)
- TRPM2 (transient receptor potential cation channel subfamily M member 2)
- TRPV4 (transient receptor potential cation channel subfamily V member 4)
- VAMP2 (vesicle associated membrane protein 2)
- YKT6 (YKT6 vesicular SNARE protein)

Gene list: GO Cellular Component 2017b
